Frontotemporal Lobar Degeneration
Homo sapiens, Comparative Toxicogenomics Database

Identifier: MESH:D057174

Marker or mechanism genes (6):
- TARDBP (TAR DNA binding protein): PMID 24019256, 24252504, 24477737, 26980269
- TMEM106B (transmembrane protein 106B): PMID 20154673
- GRN (granulin precursor): PMID 20154673
- C9orf72 (C9orf72-SMCR8 complex subunit): PMID 25442110, 27713094
- CHMP2B (charged multivesicular body protein 2B): PMID 17956895
- SIGMAR1 (sigma receptor chaperone 1): PMID 24885036
